PIP (Homo sapiens): relations recorded in curated interaction databases

PIP interacts with ACE2 (BioGRID) [PMID 36057605]; ADAR (IntAct) [PMID 22810585]; ADNP (BioGRID) [PMID 33961781]; AEBP2 (IntAct/BioGRID) [PMID 27705803]; AGFG1 (BioGRID) [PMID 33961781]; ALPK1 (BioGRID) [PMID 33961781]; ANGEL1 (BioGRID) [PMID 33961781]; ANKLE2 (BioGRID) [PMID 33961781]; ANKRD54 (BioGRID) [PMID 33961781]; ARHGAP24 (BioGRID) [PMID 33961781]; ARHGAP39 (BioGRID) [PMID 33961781]; ARHGEF40 (IntAct/BioGRID) [PMID 32203420]; AUNIP (BioGRID) [PMID 33961781]; AZI2 (BioGRID) [PMID 33961781]; BAG3 (BioGRID) [PMID 35066290]; BCOR (BioGRID) [PMID 33961781]; CBY1 (BioGRID) [PMID 33961781]; CCDC88A (BioGRID) [PMID 33961781]; CCHCR1 (BioGRID) [PMID 33961781]; CCNF (BioGRID) [PMID 36114006]; CCP110 (IntAct) [PMID 35709258]; CD4 (BioGRID/HPRD) [PMID 10820003]; CDC73 (IntAct/BioGRID) [PMID 24981860]; CDK19 (IntAct/BioGRID) [PMID 23602568]; CDK5RAP2 (IntAct) [PMID 35709258].
PIP interacts with CDKN1B (IntAct/BioGRID) [PMID 34591612]; CEP135 (IntAct) [PMID 35709258]; CEP170 (IntAct) [PMID 35709258]; CEP350 (BioGRID) [PMID 33961781]; CEP43 (BioGRID) [PMID 33961781]; CEP63 (IntAct) [PMID 35709258]; CEP76 (BioGRID) [PMID 33961781]; CHD3 (BioGRID) [PMID 28977666]; CHD4 (BioGRID) [PMID 28977666, 33961781]; CRTC2 (BioGRID) [PMID 33961781]; CSNK2A2 (BioGRID) [PMID 35271311]; CTNND1 (BioGRID) [PMID 33961781]; CTTNBP2NL (BioGRID) [PMID 33961781]; CYLD (BioGRID) [PMID 27591049]; DCPS (BioGRID) [PMID 29478914]; DDX24 (BioGRID) [PMID 35864588]; DDX31 (IntAct/BioGRID) [PMID 28514442, 33961781]; DDX39B (BioGRID) [PMID 32989256]; DDX3X (BioGRID) [PMID 34445801]; DIS3L (BioGRID) [PMID 33961781]; DNM2 (IntAct) [PMID 32814053]; DPF2 (BioGRID) [PMID 28533407]; DYNLL1 (IntAct/BioGRID) [PMID 20360068]; EHMT2 (IntAct/BioGRID) [PMID 27705803]; EIF4E2 (BioGRID) [PMID 33961781].
PIP interacts with ENTR1 (BioGRID) [PMID 33961781]; ESR2 (IntAct) [PMID 21182203]; ESS2 (BioGRID) [PMID 33961781]; EYA1 (BioGRID) [PMID 33961781]; EYA4 (BioGRID) [PMID 33961781]; FAM8A1 (BioGRID) [PMID 33961781]; FANCD2 (BioGRID) [PMID 31180492]; FARP2 (BioGRID) [PMID 33961781]; FHIP2A (IntAct) [PMID 34882091]; FNDC5 (BioGRID) [PMID 33961781]; FUS (IntAct) [PMID 27460707]; GABARAPL1 (IntAct) [PMID 20562859]; GIGYF2 (BioGRID) [PMID 33961781]; GRK5 (BioGRID) [PMID 22952844]; HDLBP (BioGRID) [PMID 36244648]; HOXB9 (BioGRID) [PMID 33961781]; HTN3 (BioGRID) [PMID 26544073]; HULC (BioGRID) [PMID 32572027]; HUNK (BioGRID) [PMID 33961781]; INF2 (BioGRID) [PMID 33961781]; IQCC (BioGRID) [PMID 33961781]; ITLN2 (BioGRID) [PMID 33961781]; ITPKC (BioGRID) [PMID 33961781]; JUN (IntAct) [PMID 25609649]; KANK1 (BioGRID) [PMID 33961781].
PIP interacts with KBTBD11 (BioGRID) [PMID 33961781]; KIAA0232 (BioGRID) [PMID 33961781]; KMT2E (BioGRID) [PMID 33961781]; KPNA4 (IntAct) [PMID 22810585]; KRT17 (BioGRID) [PMID 29859926]; LARP7 (BioGRID) [PMID 26725010]; LMLN (BioGRID) [PMID 33961781]; LOXL2 (BioGRID) [PMID 31409639]; LYZ (BioGRID) [PMID 24981860]; MANBA (BioGRID) [PMID 33961781]; MAP4K5 (BioGRID) [PMID 32640226]; MASTL (BioGRID) [PMID 33961781]; MB21D2 (BioGRID) [PMID 33961781]; MCM2 (BioGRID) [PMID 25963833]; MCM5 (BioGRID) [PMID 25963833]; MEX3C (BioGRID) [PMID 33961781]; MIPOL1 (BioGRID) [PMID 33961781]; MOB4 (BioGRID) [PMID 33961781]; MTFR1L (BioGRID) [PMID 33961781]; MYC (BioGRID) [PMID 29467282, 35013218, 36424410]; MYCN (BioGRID) [PMID 35013218]; N4BP2L2 (BioGRID) [PMID 33961781]; NCAPD2 (BioGRID) [PMID 33961781]; NCAPG (BioGRID) [PMID 33961781]; NCAPH (BioGRID) [PMID 33961781].
PIP interacts with NEIL3 (BioGRID) [PMID 35031058]; NFATC3 (BioGRID) [PMID 33961781]; NFKB1 (IntAct) [PMID 25609649]; NFKB2 (BioGRID) [PMID 33961781]; NIN (BioGRID) [PMID 33961781]; NINL (BioGRID) [PMID 26485645]; NOL4 (BioGRID) [PMID 33961781]; NPHP3 (BioGRID) [PMID 33961781]; ODF2 (IntAct) [PMID 35709258]; OIP5 (BioGRID) [PMID 33961781]; PCGF1 (BioGRID) [PMID 33961781]; PHF6 (BioGRID) [PMID 22720776]; PICALM (BioGRID) [PMID 33961781]; PIK3CA (IntAct/BioGRID) [PMID 34591612]; PML (BioGRID) [PMID 34795231]; PMVK (BioGRID) [PMID 35271311]; POC5 (IntAct) [PMID 35709258]; POLH (BioGRID) [PMID 33961781]; PPP2R3C (BioGRID) [PMID 33961781]; PPP6R2 (BioGRID) [PMID 33961781]; PRKN (BioGRID) [PMID 24244333]; PTK2 (BioGRID) [PMID 33961781]; QRICH1 (BioGRID) [PMID 33961781]; RAD17 (BioGRID) [PMID 33961781]; RAF1 (BioGRID) [PMID 36244648].
PIP interacts with RANBP2 (BioGRID) [PMID 33961781]; RBBP8 (BioGRID) [PMID 33961781]; RBFA (BioGRID) [PMID 33961781]; RBM39 (BioGRID) [PMID 28302793]; RBM47 (BioGRID) [PMID 33961781]; RBPMS (BioGRID) [PMID 33961781]; RELA (BioGRID) [PMID 33961781]; REPS1 (BioGRID) [PMID 33961781]; RING1 (BioGRID) [PMID 33961781]; RMI1 (BioGRID) [PMID 33961781]; RNF2 (BioGRID) [PMID 33961781]; RNF220 (BioGRID) [PMID 33961781]; RNF4 (BioGRID) [PMID 29180619]; S100A9 (BioGRID) [PMID 24981860]; SCAPER (BioGRID) [PMID 33961781]; SECISBP2 (BioGRID) [PMID 33961781]; SGK1 (IntAct) [PMID 17353931]; SIPA1L1 (BioGRID) [PMID 33961781]; SLMAP (BioGRID) [PMID 33961781]; SLX4 (BioGRID) [PMID 32398829]; SMTN (BioGRID) [PMID 33961781]; SOSTDC1 (BioGRID) [PMID 32801337]; SPI1 (HPRD) [PMID 11133986]; SPRTN (BioGRID) [PMID 33567341]; STRIP1 (BioGRID) [PMID 33961781].
PIP interacts with STRN3 (BioGRID) [PMID 33961781]; STRN4 (BioGRID) [PMID 33961781]; SUN2 (BioGRID) [PMID 33961781]; TAF9B (BioGRID) [PMID 33961781]; TAGLN (IntAct) [PMID 32774160]; TBK1 (BioGRID) [PMID 33961781]; TBKBP1 (BioGRID) [PMID 33961781]; TCEAL9 (IntAct) [PMID 17353931]; TCF3 (BioGRID) [PMID 22354994]; TDRD3 (IntAct/BioGRID) [PMID 24981860]; TIAM1 (BioGRID) [PMID 33961781]; TIMM10 (BioGRID) [PMID 33961781]; TNIP1 (BioGRID) [PMID 36898370]; TNIP2 (BioGRID) [PMID 27609421]; TOP3A (BioGRID) [PMID 33961781]; TOR1A (IntAct/BioGRID) [PMID 32814053, 33961781]; TP53 (BioGRID) [PMID 33961781]; TRIM24 (BioGRID) [PMID 35803934]; TRIM37 (BioGRID) [PMID 33194618]; UBAP2 (BioGRID) [PMID 33961781]; UBE2O (BioGRID) [PMID 36273042]; UBE3A (IntAct/BioGRID) [PMID 29426014]; USP11 (BioGRID) [PMID 33567341]; USP25 (IntAct/BioGRID) [PMID 19615732]; USP53 (BioGRID) [PMID 33961781].
PIP interacts with USP7 (BioGRID) [PMID 36243803]; USPL1 (IntAct/BioGRID) [PMID 19615732]; VIPAS39 (BioGRID) [PMID 33961781]; VPS33B (BioGRID) [PMID 33961781]; WDCP (BioGRID) [PMID 33961781]; WWP2 (BioGRID) [PMID 25071155]; XRCC6 (BioGRID) [PMID 30585729]; YTHDF1 (BioGRID) [PMID 33961781]; ZBTB10 (BioGRID) [PMID 33961781]; ZBTB33 (BioGRID) [PMID 33961781]; ZBTB8A (BioGRID) [PMID 33961781]; ZC3H18 (BioGRID) [PMID 29298432]; ZC3H7A (BioGRID) [PMID 33961781]; ZDBF2 (BioGRID) [PMID 33961781]; ZGRF1 (BioGRID) [PMID 33961781]; ZNF598 (BioGRID) [PMID 28685749]; ZRANB1 (BioGRID) [PMID 35944360].
PIP is in a complex with AZGP1 (CORUM) [PMID 18563756].